Organism: Xenopus laevis
Source: Gene Ontology annotations
Aspect: molecular function
Evidence codes: IEA electronic annotation

Genes annotated directly: enables, IEA (4):
- ezh1.L (enhancer of zeste 1 polycomb repressive complex 2 subunit L homeolog)
- ezh1.S (enhancer of zeste 1 polycomb repressive complex 2 subunit S homeolog)
- ezh2.S (enhancer of zeste 2 polycomb repressive complex 2 subunit S homeolog)
- ezh2.L (enhancer of zeste 2 polycomb repressive complex 2 subunit L homeolog)

GO term: histone H3K27 trimethyltransferase activity
Catalysis of the reaction: L-lysyl27-[histone H3] + 3 S-adenosyl-L-methionine = 3 H+ + N6,N6,N6-trimethyl-L-lysyl27-[histone H3] + 3 S-adenosyl-L-homocysteine. This reaction is the successive addition of three methyl groups to the unmethylated lysine residue at position 27 of histone H3, producing histone H3K27me3.
Identifier: GO:0140951
Synonyms: histone H3-K27 trimethylase activity; histone H3K27 mono/di/trimethylase activity; histone H3K27 trimethylase activity; histone lysine N-trimethyltransferase activity (H3-K27 specific)
Parent terms: is a histone H3K27 methyltransferase activity
